# smooth muscle dense body

Organism: Bos taurus
Source: Gene Ontology annotations
Aspect: cellular component
Evidence codes: ISS sequence or structural similarity

Electron-dense region associated with a smooth muscle contractile fiber.

Genes annotated directly (1):
- ACTN1 (actinin alpha 1): located in, ISS

Identifier: GO:0030486
Parent terms: is a cellular anatomical structure; part of smooth muscle contractile fiber
